Factor: pros-1 (Homeobox protein prospero homolog 1)
Species: Caenorhabditis elegans
Database: GTRD 18.06
Method: at least one ChIP-seq meta-cluster of the factor in the promoter, -1000 to +100 bp from the transcription start site

Bound genes (975):
21ur-10101, 21ur-10250, 21ur-10291, 21ur-10433, 21ur-10547, 21ur-10890, 21ur-11063, 21ur-11187, 21ur-1139, 21ur-11432, 21ur-11780, 21ur-11836, 21ur-12119, 21ur-12120, 21ur-12279, 21ur-12468, 21ur-1261, 21ur-13616, 21ur-13802, 21ur-13979, 21ur-14027, 21ur-14312, 21ur-14492, 21ur-14718, 21ur-14806,
21ur-15064, 21ur-15099, 21ur-15210, 21ur-15419, 21ur-15640, 21ur-1581, 21ur-1645, 21ur-1815, 21ur-2191, 21ur-224, 21ur-2361, 21ur-2427, 21ur-2599, 21ur-3824, 21ur-3995, 21ur-4138, 21ur-4225, 21ur-4553, 21ur-5629, 21ur-592, 21ur-6138, 21ur-6499, 21ur-6681, 21ur-7216, 21ur-7330,
21ur-7586, 21ur-7725, 21ur-7749, 21ur-7869, 21ur-8595, 21ur-8844, 21ur-8870, 21ur-8889, 21ur-9015, 21ur-944, 21ur-9498, 21ur-9639, aak-2, aakg-5, abcf-2, acs-19, ain-1, aka-1, akt-2, alg-1, alg-2, alg-5, anc-1, ant-1.1, apa-2,
apb-1, apd-3, arf-1, asb-2, atf-6, atp-1, attf-2, atx-2, B0334.12, B0348.10, B0365.10, B0393.10, B0412.6, B0412.7, B0523.6, B0546.4, bath-42, BE0003N10.5, bet-2, brc-1, C01B10.48, C01B10.49, C02B4.8, C02B4.t2, C03A3.1,
C03A3.2, C04A11.t1, C04A2.11, C04A2.t1, C04E7.t1, C04G6.12, C05B10.19, C05B10.21, C05B5.13, C06A1.9, C06A6.14, C06A6.2, C06E7.4, C06E7.90, C07A12.19, C07A9.9, C08B11.13, C09E7.4, C09E7.7, C10H11.11, C10H11.12, C14F11.14, C14F5.10, C14F5.11, C15F1.15,
C16B8.t2, C16B8.t3, C16C2.10, C16C2.7, C16C2.9, C17C3.22, C17C3.23, C17D12.8, C17G1.5, C17G1.9, C17H12.2, C18A11.13, C18B12.4, C18B12.9, C24H12.4, C25A1.17, C25A11.2, C26C6.12, C26C6.13, C26C6.14, C26E6.13, C26E6.14, C26F1.13, C26F1.14, C26F1.3,
C27C12.1, C27C12.4, C27D6.14, C27H5.9, C27H6.5, C28G1.2, C28G1.9, C28G1.t1, C29E6.11, C29E6.13, C30C11.14, C30E1.9, C33A12.3, C33A12.4, C33G3.12, C33G3.t2, C34G6.13, C34H3.6, C36E6.2, C38C6.9, C38C6.t1, C42D8.14, C42D8.t1, C45B11.8, C45B11.9,
C46C2.11, C47D2.4, C47D2.5, C47E8.4, C51F7.3, C51F7.4, C52B9.16, C53A3.3, C53C11.7, C53C7.t1, C53C7.t2, C56C10.15, calu-1, cbp-1, ccar-1, ccch-1, cct-7, cdc-14, cdc-48.1, cdk-7, cebp-1, ceh-38, ceh-39, cert-1, chd-7,
chtl-1, ciao-1, cids-2, citk-1, clec-104, cls-2, cmk-1, cmtr-1, cnk-1, cnnm-2, cnx-1, coel-1, coh-1, col-38, coq-3, cox-5A, cox-5B, cox-6B, cpr-9, crh-2, crt-1, ctf-4, cup-14, cyc-2.1, cye-1,
D1046.6, D1046.t1, D2024.15, D2092.13, dad-1, daf-19, dhhc-14, dhs-8, din-1, DL2.1, DL2.2, dlc-1, dld-1, dnbp-1, dnj-13, dnj-14, dnj-9, dnsn-1, dpsm-1, dpy-22, dpy-23, dpy-27, drap-1, drr-2, DY3.9,
eat-16, eat-6, ech-2, ecps-1, eef-1A.1, eef-1A.2, eef-1G, eel-1, eelo-2, egg-5, egl-21, egl-30, eif-3.C, emb-1, eor-2, epc-1, epg-7, epg-9, epn-1, ergi-3, F02D10.11, F02D10.12, F02D10.t2, F07A11.10, F07A11.15,
F08B12.7, F08G12.3, F08G2.13, F08G2.5, F09A5.11, F09C8.2, F09C8.5, F09G2.14, F09G2.2, F10C2.12, F10E9.11, F13C5.1, F13C5.2, F13D11.13, F13D11.14, F13D11.9, F15B9.14, F15B9.t1, F15G9.5, F16A11.13, F16B12.6, F17C11.15, F17E5.2, F21C10.10, F22E12.10,
F22E12.9, F25D1.10, F25D1.11, F26D11.16, F26E4.14, F26E4.16, F26F4.14, F28C10.3, F29B9.11, F30H5.4, F31F7.5, F31F7.6, F32D8.13, F33A8.11, F33C8.7, F33C8.9, F33G12.t1, F35F11.4, F36A2.7, F36A2.9, F38B7.15, F38B7.16, F38E11.10, F38E11.9, F38E9.8,
F38H4.15, F39H12.5, F40F11.3, F40F11.5, F40F11.6, F40F9.14, F40F9.15, F41D9.t3, F41F3.8, F42A6.6, F42C5.14, F42C5.16, F46F2.12, F46G11.11, F46G11.19, F46G11.t1, F46G11.t2, F46H5.2, F47F6.13, F47F6.15, F47G4.13, F47G6.t1, F48C1.12, F48C1.3, F52B5.9,
F52D10.12, F52D10.7, F53B3.5, F53C11.5, F53C3.6, F53G12.12, F53G12.15, F53G12.16, F54A3.10, F54C9.12, F54C9.14, F54C9.16, F54C9.17, F54D5.18, F54D5.21, F54D5.22, F54D5.5, F54D5.9, F54E4.3, F54E4.5, F54E7.10, F54E7.11, F55A11.10, F55A11.11, F55A11.13,
F55A8.4, F56C9.10, F56F10.8, F56F3.10, F56F3.11, F57B10.17, F57F5.7, F57F5.t1, F57G12.1, F57G12.10, F57G12.12, F57G12.8, F58A3.6, F58D5.5, F58D5.t1, F58G1.11, F58G1.12, F59C12.10, F59C12.11, F59C12.9, F59C12.t3, F59F5.9, fau-1, fbxb-58, fbxl-2,
fbxo-11.2, fdx-2, fib-1, fkh-7, ftt-2, fust-1, gcy-33, glit-1, gpa-7, gsa-1, gst-27, H05C05.2, H06I04.8, H06I04.9, H09I01.2, H09I01.4, H41C03.3, hil-7, his-3, his-37, his-4, his-5, his-59, his-6, his-60,
his-61, his-62, his-67, his-68, his-72, hlh-11, hlh-30, hmg-1.1, hmp-1, hpo-9, hrpk-1, hrpr-1, hsp-1, hsp-110, hsp-3, hsp-60, hsp-90, hsr-9, hst-6, hum-5, hyls-1, icd-1, icd-2, ifet-1, iff-2,
ift-43, ify-1, ile-2, imb-1, imb-3, immt-1, ins-39, ints-4, inx-12, ipla-6, ivns-1, jmjd-1.2, jph-1, jtr-1, jun-1, K01G5.10, K02E2.11, K04G7.1, K07A3.4, K08B12.6, K08B12.7, K08B12.8, K09E9.4, K09E9.9, K09H11.11,
K10C3.10, K10D2.5, K10H10.11, K10H10.14, K11H12.12, K11H12.13, K11H12.8, K12H4.5, kgb-1, kin-1, kin-29, klc-1, klp-11, klp-13, larp-1, larp-5, lec-1, let-607, let-70, let-92, lev-9, lgg-1, lgg-2, lgl-1, lin-28,
lin-38, lin-40, lin-42, lin-54, lin-59, lin-66, lin-9, linc-118, linc-22, linc-58, linc-73, linc-81, linc-91, lir-3, lit-1, LLC1.120, M02F4.12, M02F4.t1, M02F4.t2, M03F4.12, M106.6, M163.1, M163.17, M60.6, M7.15,
M88.10, mab-20, mab-31, maco-1, madf-11, madf-2, madf-9, mak-2, malt-1, mans-3, maph-1.1, mcrs-1, mdl-1, mdt-19, mdt-26, mdt-9, meic-1, met-1, mex-1, mfsd-13.1, mgrn-1, mif-4, mig-38, mir-124, mir-228,
mir-229, mir-241, mir-42, mir-43, mir-44, mir-53, mir-54, mir-55, mir-5549, mir-56, mir-64, mir-65, mir-66, mir-87, mir-90, miz-1, mlk-1, mnk-1, mom-1, mrck-1, mrpl-23, mrpl-28, mrpl-37, mrps-21, mrps-28,
mtcu-2, mtm-3, mut-15, myrf-1, myrf-2, ncs-2, ndk-1, ndua-8, ndub-8, nduc-2, nduf-2.2, nhl-2, nhr-48, nhr-49, nhr-64, nmat-2, npp-7, npr-23, nspc-17, ntl-11, ntl-2.1, nurf-1, otub-2, pab-2, pac-1,
pak-2, panl-3, pbrm-1, pcaf-1, pcn-1, pde-6, pdi-2, pdtf-1, phb-2, phf-34, phip-1, piit-1, pinn-1, pir-2, plrg-1, polh-1, ppk-3, ppm-1.A, ppm-2, pqbp-1.2, pqn-21, pqn-51, pqn-59, pqn-71, pqn-87,
prmn-1, prp-19, prp-8, ptr-15, ptrn-1, puf-9, R01B10.7, R04A9.t1, R04D3.t2, R04D3.t3, R04E5.9, R06C1.4, R09A8.6, R106.8, R107.5, R10E11.10, R11.t1, R11.t2, R11.t3, R12E2.18, R13A5.7, R13G10.5, R144.16, rab-11.1, rab-3,
rab-5, rab-7, rbc-2, rbd-1, rfc-4, rga-8, rgef-1, rgs-1, rocf-1, rpl-12, rpl-14, rpl-15, rpl-18A, rpl-22, rpl-3, rpl-35, rpl-39, rpl-41.2, rpl-5, rpl-7, rpl-7A, rpn-3, rpr-1, rps-12, rps-15,
rps-15A, rps-19, rps-24, rps-27A, rps-28, rps-29, rps-3, rps-3A, rps-5, rps-6, rpt-6, rsl-24D1, rsp-8, rsr-1, ruvb-1, sas-4, sas-5, sax-7, scpl-3, sec-15, sec-61.B, sec-61.G, seip-1, selt-1.1, serp-1.1,
set-16, set-21, set-26, set-4, sfxn-1.2, shc-1, ska-3, sld-2, sls-2.1, sls-2.2, sls-2.4, sls-2.8, sms-2, smy-2, sna-3, snrp-40.1, snt-2, snt-4, sop-2, sor-3, spat-3, spc-1, spig-12, spo-11, sqd-1,
sre-23, sri-5, srpr-1.1, srpr-2.2, sup-26, sup-5, sup-6, swsn-4, swsn-7, syd-2, syf-2, sym-4, T01B4.7, T01B4.t1, T01H3.7, T02C12.6, T02C12.7, T02E1.2, T02E1.9, T03F7.14, T03F7.8, T03G6.t1, T04C10.7, T04C10.8, T04F8.2,
T06C12.16, T06E4.7, T06E8.4, T06E8.6, T07A9.12, T07D3.12, T07H6.t2, T08B2.13, T08B2.t1, T09B4.21, T09B4.5, T10B5.13, T10B5.4, T10B9.11, T10B9.12, T12B3.8, T12E12.44, T13C5.6, T13H2.9, T15B12.t1, T18D3.1, T18D3.9, T19C3.11, T19F4.6, T20F10.2,
T20F7.1, T21B4.18, T21B4.19, T21B4.t1, T22C1.11, T22C1.17, T23F1.8, T23F1.9, T23F1.t2, T23F11.10, T23F6.3, T24B8.22, T24H10.11, T25C12.7, T26A5.10, T26C11.10, T27A3.12, T27A3.9, T27A8.8, T27E9.2, T28B11.1, T28B11.14, T28B11.17, T28B11.18, T28B8.1,
T28F4.1, taf-12, taf-3, taf-4, tag-273, tag-280, tag-281, tag-340, tasp-1, tbc-18, tent-5, tim-1, tmed-10, tofu-1, tos-1, tpan-1, trap-2, trap-3, tre-1, tsp-21, tsr-2, ttc-4, tub-2, twf-2, twk-5,
ubc-25, ubc-3, ubc-6, ubxn-3, ucr-2.1, ufd-2, uggt-1, ulp-4, unc-108, unc-11, unc-112, unc-115, unc-16, unc-33, unc-40, unc-60, unc-62, unc-85, usp-3, usp-4, uvs-1, vab-10, vha-12, vha-13, vha-15,
vha-8, vhp-1, vpr-1, vps-25, vps-32.1, vps-36, W02B3.3, W03C9.5, W03C9.9, W05B2.8, W05H9.3, W06B11.7, W06B11.9, W06H8.12, W06H8.16, W06H8.17, W06H8.5, W06H8.6, W08E12.7, W08G11.6, W10C8.12, WBGene00016041, WBGene00021803, wdr-23, wip-1,
wts-1, wve-1, xnd-1, xpo-1, Y105C5A.1268, Y105C5A.1272, Y106G6E.7, Y111B2A.12, Y111B2A.34, Y15E3A.13, Y15E3A.8, Y17D7C.3, Y17G9B.5, Y18D10A.3, Y18D10A.4, Y22D7AL.10, Y23H5B.10, Y23H5B.7, Y24D9A.10, Y24D9A.9, Y34B4A.15, Y37E3.20, Y37E3.29, Y37H9A.2, Y38A10A.10,
Y38A10A.8, Y38F2AR.14, Y38F2AR.16, Y39A1A.28, Y39B6A.43, Y39E4B.6, Y39G8B.2, Y41D4B.4, Y43F8B.2, Y43F8C.22, Y43F8C.3, Y44A6C.1, Y44A6C.4, Y46E12BL.9, Y48B6A.18, Y48B6A.21, Y48B6A.23, Y51H4A.939, Y53F4B.11, Y53F4B.47, Y53F4B.48, Y53F4B.9, Y54G11A.2, Y54G2A.68, Y54G2A.69,
Y55F3BR.15, Y55F3BR.19, Y57A10A.38, Y57G11A.225, Y59A8B.24, Y59C2A.3, Y62E10A.20, Y65B4A.8, Y67D8C.16, Y71A12B.18, Y71A12B.30, Y71A12B.31, Y71F9AL.21, Y71G12B.35, Y71H2AM.20, Y75B12B.11, Y75B12B.12, Y75B8A.23, Y77E11A.7, Y7A9D.66, Y87G2A.1, Y87G2A.18, Y95B8A.6, Y97E10AR.1, ZC13.1,
ZC443.3, ZC443.8, ZC506.1, ZC64.9, zfp-1, zfp-3, ZK1010.10, ZK1321.4, ZK20.8, ZK20.9, ZK265.10, ZK287.11, ZK287.7, ZK484.10, ZK484.9, ZK563.8, ZK563.t1, ZK632.16, ZK899.10, ZK899.9, ZK899.t1, ZK994.7, ZK994.t2, ztf-27, ztf-9
